Transcription factor: FOXR1 (forkhead box R1)
Species: Homo sapiens
Database: ChEA3 tissue library, heart
Content: genes co-expressed with the factor in samples of this tissue

Co-expressed genes (300):
AC079112.1, RP11-492M19.3, CTD-2278B20.1, AC006499.4, MTATP6P13, RP11-1324A7.2, RP11-111N20.4, CTD-3244O18.5, KB-1125A3.13, COX6B1P1, MRPL49P2, RP11-397D21.1, RP1-321E8.5, PCNPP2, HMGB3P23, AC013268.4, MTATP6P21, DEFB130A, RP11-1236K1.1, RP11-312P21.2, RP11-109M19.4, AC006499.6, H3P26, RP11-48B3.2, IRGC,
RP11-745H7.1, AC006499.5, RP11-96C23.12, CT47A6, CT47A10, CT47A2, CT47A3, CT47A4, CT47A5, CT47A8, CT47A9, RP11-56L13.4, RP11-291H24.1, AC006499.1, AC092638.1, EEF1A1P39, RP11-575M4.1, RP11-702M1.2, HELT, RP11-368J21.4, CYCSP48, RP1-37N7.5, FNDC3CP, RP11-467N20.7, PAICSP2,
RP11-815J4.5, RAD23BP2, ATP5MFP1, OFD1P2Y, CST13P, AC010095.6, RP1-85D24.2, TRAJ37, RP11-758G22.1, AL355480.4, RP11-164C12.1, SPATA31A1, CKS1BP5, UBE2WP1, RP4-724P12.1, RP11-958J22.2, RP11-164N20.2, RP11-161N3.3, RP11-143N13.3, HMGB3P11, VTA1P2, BCRP9, HPRT1P3, RP5-984P4.1, CTBP2P5,
TMBIM7P, TSPY12P, PFN3, RP11-393K19.1, CTD-2060F24.1, ATP5MC1P6, RP11-265G8.3, RP1-73A14.1, HNRNPA1P18, VTI1BP3, SLC25A15P4, RP11-396C23.3, HS3ST6, RP11-804M7.2, POU5F1P2, GAPDHP26, AP000351.13, TRBJ2-4, ENSAP1, GPR139, RP11-571I18.2, SEPHS1P7, BLOC1S2P1, SNRPCP15, PRPF38AP1,
NANOGP6, MTCO3P27, ARL2BPP2, RP11-395B20.2, CTD-2132H18.3, AP000351.4, DPPA2P2, RP4-785J1.1, RP4-801G22.2, BRWD1P3, KB-1410C5.4, RP11-325O24.2, AC079199.2, CH17-38B12.4, RP11-322A17.1, DADB-110M10.7, XXBAC-BPG32J3.19, AC006989.2, OR5H3P, RP11-325O24.1, AC008834.2, RP11-76H14.5, CTD-2017D15.1, AC012362.3, OR5H14,
RPL12P46, LCE1D, KB-1582A10.1, RP11-536C10.11, RP5-1128N12.2, KRTAP3-2, FAM166AP7, HOXD12, FARSBP1, RP11-1H8.6, TRBJ2-2, CDK5P1, KRTAP24-1, RP11-60E8.3, RP11-108M12.2, RP11-290L1.7, RP3-492P14.2, NAP1L4P2, RP11-348A7.1, OR4E1, AC011998.4, CTD-2533K21.3, AC093698.4, FAM8A3P, TRBJ2-6,
OR5H5P, RP11-1113C11.2, SPATA31A6, TUBB4BP3, RP13-313G19.2, CTD-2347I17.1, TUBB8P10, SAPCD2P4, AC013410.2, AC006390.4, TRAV31, DUTP3, MTATP6P31, BTF3P15, B3GNT2P1, RP11-48L13.1, MSRB1P1, NDUFB2P1, OR9I1, OR1L6, MTND1P26, OR7E1P, MTCYBP10, RPS14P7, HSPE1P12,
EIF4EP5, RP11-98L5.5, RBMY1HP, OR2A41P, MYCLP1, RP11-593P24.4, RPL12P5, FKBP4P8, NTF6G, OR52A4P, AC079767.3, RP11-361A23.3, RP11-339D20.1, RP11-432L12.1, KB-288A10.19, CYP4F9P, RP11-143E21.1, RP11-22K10.1, RP11-521P1.1, RP11-585K6.2, RP11-688D15.1, RP11-715L17.1, RP13-483F6.2, RP11-361A23.1, RP11-665E10.3,
CTD-2533K21.1, RP11-344N17.9, RP11-573C10.1, AC132479.4, CTD-2008P7.7, RP11-101E19.7, RP11-448N3.1, RP11-636N17.1, MRPS31P1, RP11-76E17.1, SCGB1D5P, RP11-468N14.10, KRTAP4-6, SIAH1P1, RP11-434J24.2, AC023347.2, IGKV2OR22-3, TRBJ2-5, AC016727.3, EEF1A1P37, SPAG11A, NANOGP10, AP000445.2, SPPL2C, OSBPL9P5,
CTC-518B2.8, TPRX2, RP11-557C9.1, RIOK3P1, OR10AG1, RP11-769N22.2, RP3-347M6.3, RBBP4P6, PSMC1P13, RP11-395I6.1, MTCO3P31, RP11-560L11.1, RP11-616M22.9, WBP1LP12, RP11-305F5.2, RP11-331N16.1, MTND3P19, OR5H1, OR5M8, OR8J1, RP11-247C2.1, RP11-697E23.1, RP11-712C7.2, TRMT112P1, CHMP1AP1,
AC098592.6, RP11-84O12.3, RP11-419C19.3, RP11-708H21.1, AC011753.6, WBP1LP5, TBC1D3P7, AC063976.2, DEFB112, OR5M4P, RP11-737F10.1, SSX9P, TXNP3, RP11-46D6.4, CLDN17, PGBD4P1, DAMA-236L13.19, RP11-622A1.1, APOOP2, RP11-647P12.2, TRBV23OR9-2, IL9RP2, RP11-447G11.1, RP11-282M24.1, RP11-109P14.2,
OR6C3, RP11-109E12.4, Z84721.4, RPL39P25, RPS20P23, AL662852.1, AL929561.1, BX248413.1, CR388407.1, CR547123.1, CR933783.1, OR6K6, AC152010.1, RP11-1152B5.1, RP11-782E2.2, OR6C74, AGGF1P7, OR2Y1, KRTAP2-4, MICG, MCRIP2P2, CYCTP, BECN2, RP11-192I24.1, HMGB3P27
